Organism: Homo sapiens
Source: ChEA3 tissue library, lymphatic
Content: genes co-expressed with the factor in samples of this tissue

Co-expressed genes (300):
AGO3, RNFT2, FBXL20, ZNF483, TNRC6B, FCAR, RP11-169L17.3, XPNPEP3, ZNF506, NPAP1, ATXN3, ZNF665, GYG2P1, ZNF557, RC3H1, ZNF264, CYB5R5, USF3, NCMAP, OPRD1, ZNF791, KLHL33, SLC12A6, KANSL1, PHC3,
SETD2, NSD1, SLC35E3, CTD-2207O23.3, ZNF527, PPARGC1B, ABHD1, SLC9A4, ZNF708, TMEM192, CYP1A2, ZNF556, AP4S1, ASH1L, EP300, C4orf36, GLIPR1L2, LRRC74B, HOOK3, CEP104, PRRC2C, KMT2A, SLC52A1, GABPB2, RP11-274B21.1,
CATSPERG, PCDHA4, ADGRD2, CREG2, ERV3-1, ZNF440, ZNF675, LRCH3, CEP97, AP003068.18, PTGES3L, ZNF445, ZNF43, ZNF562, NUAK2, BPTF, THAP6, C2orf81, USP24, ZNF793, FBXL18, BCL2L14, C8orf34, ZNF724, REL,
RPP14, CTB-134H23.3, TMEM236, IRGQ, RBM33, C12orf42, HINFP, RP11-153M7.3, ZNF568, RP5-961K14.2, OLA1P3, BLOC1S3, KIAA1328, LRRC57, L2HGDH, ZNF585A, ZBTB25, RP11-307A17.2, RP5-1000K24.2, KMT2C, ZNF99, SPEN, ATP9B, RP11-111M22.2, PDE6A,
ZNF587B, FNBP1P1, PEX26, WHAMM, ZNF430, TCEANC2, SEC14L6, CHD2, RBM28, KAT6A, PXMP4, MGA, PDE11A, CFAP74, HELB, BRD10, ZNF570, BRD4, ZNF714, PCDHB1, RP11-820K3.3, ZNF555, JMJD1C, DHX36, MDM4,
ASXL2, ANKRD17, MYLK3, CREBBP, XKR9, ARID1B, CYP3A43, RP11-188C12.2, ZNF681, HERC2P8, BOD1L1, PGBD4, TMEM105, NDUFAF6, RP11-386I23.1, CTD-2245F17.3, LRRN2, AC110926.4, ZNF397, CNOT1, RAB3IP, ZNF141, CDK12, CBL, HERC2P5,
SLC29A4, TMEM266, CNDP1, SAG, SMCR8, CABP4, SMG1, ELK4, ZBTB24, ZNF382, ZNF398, ZCCHC2, PDCD6IPP2, TRIM72, PIAS1, MED13, OLA1P2, RP4-701O16.5, ATP6V0A2, ZNF626, KLHL24, GATAD2B, RP1L1, NPFFR1, SP1,
ATXN7, TSPAN10, SSH2, BCL2L15, PCDHA10, ZNF788P, RSBN1, KIAA1958, ZNF844, P2RX5-TAX1BP3, ZBTB8B, GTF2IRD2, POU2F1, PHF3, YWHAQP5, ADAMTSL3, WDPCP, SOD2, ARL10, SHOC2, ZC3H8, DYRK1A, ZNF639, NSD3, PRDM2,
AP1S3, ZSCAN2, BICRAL, MYCBP2, HIVEP1, SLX4IP, AFTPH, GOSR1, STPG1, ZNF585B, TUT4, ALMS1, RP11-266L9.1, RP11-15G8.1, TRIM38, MCM9, ZC3H11D, PTCD2, PARD6B, HLA-V, RILPL1, MPV17L, PCF11, TLK2, RP11-229P13.2,
ZNF493, CREBRF, USP34, MRPS17P1, EXOSC6, ZNF551, CENPUP2, AL023806.1, EYS, CDKL5, TSLIG3C, AL049794.1, ZRANB3, FRMPD1, FRK, ZNF347, CSPG4P12, SYNRG, ZNF766, EFCAB5, OPA3, AL353898.1, SNX27, NANOG, H1-4,
SH2D3A, SMIM31, FOXP1, ZNF674, FAM117B, ABHD18, GSG1, FTO, DDX6, NIPBL, ZNF713, RP11-34P1.1, SLC36A3, ANKLE2, PPP5D1P, MAK, KDM5A, RBSN, SETD5, RNMT, HYKK, COX18, RP11-44D5.1, RP5-1198O20.5, NIN,
SMCHD1, ZNF429, AL365202.1, NUP153, ZNF737, ZNF233, FOXL2NB, MEIOC, OTUD3, LYRM7, C12orf76, TMEM268, TCF23, KLC3, CACNG8, SMAD2, BACH2, ZNF587, ICE1, GMEB1, ZNF148, MAGEB10, ZNF623, MED13L, CHD7

Transcription factor: ZNF8 (zinc finger protein 8)
